Organism: Homo sapiens
Source: Alliance of Genome Resources disease annotations
Evidence codes: IAGP association of genotype and phenotype

Associated genes (1):
- ITPR1 (inositol 1,4,5-trisphosphate receptor type 1): implicated, IAGP

Disease: Gillespie syndrome
A syndrome characterized by iris hypoplasia, congenital hypotonia, cerebellar hypoplasia, variably cognitive impairment, and ataxia that has material basis in heterozygous, homozygous, or compound heterozygous mutation in the ITPR1 gene on chromosome 3p26.1.
Identifier: DOID:0111578
Synonyms: aniridia, cerebellar ataxia, and mental deficiency; aniridia, cerebellar ataxia, and mental retardation; aniridia-cerebellar ataxia-intellectual disability syndrome; aniridia, cerebellar ataxia, mental deficiency; GLSP; partial aniridia-cerebellar ataxia-mental retardation
Parent terms: is a autosomal genetic disease; is a cerebellar ataxia; is a intellectual disability; is a aniridia; is a syndrome
